# regulation of aerobic respiration

Organism: Caenorhabditis elegans
Source: Gene Ontology annotations
Aspect: biological process
Evidence codes: IMP mutant phenotype

Any process that modulates the frequency, rate or extent of aerobic respiration.

Genes annotated directly (1):
- eral-1 (GTPase Era, mitochondrial): involved in, IMP PMID:28449065

Further genes annotated to more specific terms (3):
phb-2 etfr-1 phb-1

Identifier: GO:1903715
Parent terms: is a regulation of cellular respiration
Regulates: regulates aerobic respiration
Child terms with annotated genes: regulation of oxidative phosphorylation (3)
